Organism: Rattus norvegicus
Source: Gene Ontology annotations
Aspect: molecular function
Evidence codes: ISO sequence orthology; ISS sequence or structural similarity

Genes annotated directly (1):
- Carm1 (coactivator-associated arginine methyltransferase 1): enables, ISS; ISO

GO term: histone H3R26 methyltransferase activity
Catalysis of the reaction: S-adenosyl-L-methionine + (histone H3)-arginine (position 26) = S-adenosyl-L-homocysteine + (histone H3)-N-methyl-arginine (position 26). This reaction is the addition of a methyl group to the arginine residue at position 26 of histone H3.
Identifier: GO:0140903
Synonyms: histone H3R26 arginine methyltransferase activity; histone methylase activity (H3-R26 specific); histone methyltransferase activity (H3-R26 specific); histone-arginine N-methyltransferase activity (H3-R26 specific); histone-H3R26 methyltransferase activity
Parent terms: is a protein-arginine N-methyltransferase activity; is a histone H3 methyltransferase activity
